Organism: Homo sapiens
Source: Alliance of Genome Resources disease annotations
Evidence codes: IAGP association of genotype and phenotype; IDA direct assay; IEA electronic annotation; IEP expression pattern; IMP mutant phenotype

Associated genes (138):
- CHRNA3 (cholinergic receptor nicotinic alpha 3 subunit): implicated, IAGP PMID:24057674
- ARRB2 (arrestin beta 2): marker via orthology, IEA based on Arrb2 (Rno)
- SRD5A1 (steroid 5 alpha-reductase 1): implicated, IAGP PMID:21323680
- IGF1R (insulin like growth factor 1 receptor): implicated via orthology, IEA based on InR (Dme)
- ADH1B: implicated, IAGP
- SLC1A2 (solute carrier family 1 member 2): implicated via orthology, IEA based on Slc1a2 (Rno)
- RGS6 (regulator of G protein signaling 6): implicated, IAGP PMID:27151647
- APP (amyloid beta precursor protein): marker via orthology, IEA based on App (Rno)
- CARTPT (CART prepropeptide): implicated, IAGP PMID:15234472; IAGP PMID:20362026
- CES1 (carboxylesterase 1): marker, IEP PMID:8730217
- MC4R (melanocortin 4 receptor): implicated via orthology, IEA based on Mc4r (Rno)
- GDNF (glial cell derived neurotrophic factor): marker, IEP PMID:20553781 | implicated via orthology, IEA based on Gdnf (Rno)
- OPRM1 (opioid receptor mu 1): implicated, IAGP PMID:16679777; IAGP PMID:18250251; IAGP PMID:20077761; 1 more
- CCK (cholecystokinin): implicated, IAGP PMID:9622381
- ADH4: implicated, IAGP PMID:20077761
- PDE4B (phosphodiesterase 4B): implicated, IAGP PMID:18438686
- ADH1C: implicated, IAGP PMID:27151647; IAGP
- CALM2 (calmodulin 2): implicated via orthology, IEA based on Calm2 (Rno)
- CALM3 (calmodulin 3): implicated via orthology, IEA based on Calm3 (Rno)
- TPH2 (tryptophan hydroxylase 2): implicated, IAGP PMID:26232682
- FKBP5 (FKBP prolyl isomerase 5): marker via orthology, IEA based on Fkbp5 (Rno) | implicated, IAGP PMID:27527158; IAGP PMID:27709495
- POMC (proopiomelanocortin): marker via orthology, IEA based on Pomc (Rno) | marker, IEP PMID:14634483; IEP PMID:30597578; IEP PMID:9426836 | implicated, IDA PMID:31329297; IDA PMID:20191296
- MAPK1 (mitogen-activated protein kinase 1): implicated via orthology, IEA based on Mapk1 (Rno)
- SLC2A1 (solute carrier family 2 member 1): implicated via orthology, IEA based on Slc2a1 (Rno)
- NTRK2 (neurotrophic receptor tyrosine kinase 2): implicated, IAGP PMID:17200667; IAGP PMID:28512340
- BMAL2 (basic helix-loop-helix ARNT like 2): implicated, IAGP PMID:20554694
- GGT2P (gamma-glutamyltransferase 2, pseudogene): marker via orthology, IEA based on Ggt1 (Rno)
- GABRB3 (gamma-aminobutyric acid type A receptor subunit beta3): implicated, IAGP PMID:14745296
- NRXN3 (neurexin 3): implicated, IAGP PMID:17804423
- CNR1 (cannabinoid receptor 1): marker via orthology, IEA based on Cnr1 (Rno)
- NRM (nurim): implicated, IAGP PMID:27151647
- AGO2 (argonaute RISC catalytic component 2): implicated, IAGP PMID:25495208
- NKAIN2 (sodium/potassium transporting ATPase interacting 2): implicated, IAGP PMID:21445666
- GPSM1 (G protein signaling modulator 1): implicated via orthology, IEA based on Gpsm1 (Rno)
- ALK (ALK receptor tyrosine kinase): implicated, IAGP PMID:21703634
- GAD1 (glutamate decarboxylase 1): implicated, IAGP PMID:17067345; IAGP PMID:19111404
- DBI (diazepam binding inhibitor, acyl-CoA binding protein): implicated, IAGP PMID:18240651; IAGP PMID:24818357
- ANGPT1 (angiopoietin 1): implicated, IAGP PMID:27151647
- LEP (leptin): marker, IEP PMID:29912265 | marker via orthology, IEA based on Lep (Rno) | implicated, IDA PMID:19884906; IDA PMID:29912265
- OXTR (oxytocin receptor): implicated, IAGP PMID:37520225; IAGP PMID:28150062 | implicated via orthology, IEA based on Oxtr (Rno)
- SIGMAR1 (sigma receptor chaperone 1): marker via orthology, IEA based on Sigmar1 (Rno) | implicated, IAGP PMID:14706429
- TTC12 (tetratricopeptide repeat domain 12): implicated, IAGP PMID:17761687
- CYP3A5 (cytochrome P450 family 3 subfamily A member 5): implicated via orthology, IEA based on Cyp3a2 (Rno), Cyp3a23-3a1 (Rno)
- CYP2C9 (cytochrome P450 family 2 subfamily C member 9): marker, IEP PMID:25504503
- GABRG2 (gamma-aminobutyric acid type A receptor subunit gamma2): implicated, IAGP PMID:15630072
- CALM1 (calmodulin 1): implicated via orthology, IEA based on Calm1 (Rno)
- BPTF (bromodomain PHD finger transcription factor): implicated, IAGP PMID:27151647
- FOS (Fos proto-oncogene, AP-1 transcription factor subunit): marker via orthology, IEA based on Fos (Rno)
- ALDH2 (aldehyde dehydrogenase 2 family member): implicated, IAGP PMID:16679777; IAGP PMID:20077761
- DGCR8 (DGCR8 microprocessor complex subunit): implicated, IAGP PMID:25495208
- HTR1A (5-hydroxytryptamine receptor 1A): implicated, IAGP PMID:19060480; IAGP PMID:23216389 | marker, IEP PMID:22176604
- VWF (von Willebrand factor): marker, IEP PMID:16269920
- CYP2D6 (cytochrome P450 family 2 subfamily D member 6 (gene/pseudogene)): marker, IEP PMID:12354285
- RGS4 (regulator of G protein signaling 4): implicated, IAGP PMID:20430014
- HTR2A (5-hydroxytryptamine receptor 2A): marker via orthology, IEA based on Htr2a (Rno) | implicated, IAGP PMID:19060480; IAGP PMID:21930285; IAGP PMID:23321485
- HTR3A (5-hydroxytryptamine receptor 3A): marker via orthology, IEA based on Htr3a (Rno) | implicated, IAGP PMID:23757001; IAGP PMID:23897038; IAGP PMID:24590108 | marker, IEP PMID:27144979
- PER2 (period circadian regulator 2): marker, IEP PMID:30597578 | implicated, IDA PMID:31329297
- GABRD (gamma-aminobutyric acid type A receptor subunit delta): marker via orthology, IEA based on Gabrd (Rno)
- CACNA1C (calcium voltage-gated channel subunit alpha1 C): marker via orthology, IEA based on Cacna1c (Rno)
- GRIN2A (glutamate ionotropic receptor NMDA type subunit 2A): implicated, IAGP PMID:21507155
- CYP3A4 (cytochrome P450 family 3 subfamily A member 4): implicated via orthology, IEA based on Cyp3a2 (Rno)
- NR3C2 (nuclear receptor subfamily 3 group C member 2): marker via orthology, IEA based on Nr3c2 (Rno)
- AVP (arginine vasopressin): marker via orthology, IEA based on Avp (Rno) | marker, IEP PMID:15608610; IEP PMID:7106059
- GGT3P (gamma-glutamyltransferase 3 pseudogene): marker via orthology, IEA based on Ggt1 (Rno)
- NR3C1 (nuclear receptor subfamily 3 group C member 1): implicated, IMP PMID:26121746 | implicated via orthology, IEA based on Nr3c1 (Rno)
- CYP2E1 (cytochrome P450 family 2 subfamily E member 1): implicated via orthology, IEA based on Cyp2e1 (Rno)
- NUCB2 (nucleobindin 2): marker via orthology, IEA based on Nucb2 (Rno)
- HTR1B (5-hydroxytryptamine receptor 1B): implicated, IAGP PMID:12022963; IAGP PMID:22005095; IAGP PMID:21172311; 2 more
- KCNB2 (potassium voltage-gated channel subfamily B member 2): implicated, IAGP PMID:27151647
- COMT (catechol-O-methyltransferase): implicated, IDA PMID:16984965; IAGP PMID:20860878; IAGP PMID:10698363; 9 more
- MAPK3 (mitogen-activated protein kinase 3): implicated via orthology, IEA based on Mapk3 (Rno)
- GAD2 (glutamate decarboxylase 2): implicated, IAGP PMID:17034009
- GPHN (gephyrin): marker via orthology, IEA based on Gphn (Rno)
- AHR (aryl hydrocarbon receptor): marker, IEP PMID:34454169
- DAGLA (diacylglycerol lipase alpha): marker via orthology, IEA based on Dagla (Rno)
- AGO1 (argonaute RISC component 1): implicated, IAGP PMID:25495208
- RPS6KB1 (ribosomal protein S6 kinase B1): implicated via orthology, IEA based on S6k (Dme)
- RELA (RELA proto-oncogene, NF-kB subunit): implicated via orthology, IEA based on Rela (Rno)
- FOSB (FosB proto-oncogene, AP-1 transcription factor subunit): marker via orthology, IEA based on Fosb (Rno)
- OPRL1 (opioid related nociceptin receptor 1): implicated via orthology, IEA based on Oprl1 (Rno)
- OPRD1 (opioid receptor delta 1): implicated, IAGP PMID:17622222
- PRL (prolactin): marker, IEP PMID:11418230
- AVPR1B (arginine vasopressin receptor 1B): marker via orthology, IEA based on Avpr1b (Rno)
- CYP3A43 (cytochrome P450 family 3 subfamily A member 43): implicated via orthology, IEA based on Cyp3a2 (Rno), Cyp3a23-3a1 (Rno)
- GRM8 (glutamate metabotropic receptor 8): implicated, IAGP PMID:25978827
- NPY2R (neuropeptide Y receptor Y2): implicated, IAGP PMID:18828811
- SLC29A1 (solute carrier family 29 member 1 (Augustine blood group)): marker via orthology, IEA based on Slc29a1 (Rno) | implicated via orthology, IEA based on Slc29a1 (Mmu)
- AKR1C3 (aldo-keto reductase family 1 member C3): implicated, IAGP PMID:21323680
- TACR3 (tachykinin receptor 3): implicated, IAGP PMID:18422838
- ANKK1 (ankyrin repeat and kinase domain containing 1): implicated, IAGP PMID:23443985; IAGP PMID:28574012
- CREB1 (cAMP responsive element binding protein 1): implicated via orthology, IEA based on Creb1 (Rno) | implicated, IAGP PMID:24704376
- CCSER1 (coiled-coil serine rich protein 1): implicated, IAGP PMID:28990359
- TLR3 (toll like receptor 3): marker, IEP PMID:23206318
- SLC6A4 (solute carrier family 6 member 4): implicated, IAGP PMID:18552399
- DRD2 (dopamine receptor D2): implicated, IAGP PMID:36825486; IAGP PMID:23238469 | marker via orthology, IEA based on Drd2 (Rno)
- RPS6KB2 (ribosomal protein S6 kinase B2): implicated via orthology, IEA based on S6k (Dme)
- FMN1 (formin 1): implicated, IAGP PMID:27151647
- ADRA2A (adrenoceptor alpha 2A): implicated, IAGP PMID:21070505 | marker via orthology, IEA based on Adra2a (Rno)
- INSR (insulin receptor): implicated via orthology, IEA based on InR (Dme)
- GSTT1 (glutathione S-transferase theta 1): implicated, IAGP PMID:29582627
- INSRR (insulin receptor related receptor): implicated via orthology, IEA based on InR (Dme)
- GABRA2 (gamma-aminobutyric acid type A receptor subunit alpha2): implicated, IAGP
- CHRNB3 (cholinergic receptor nicotinic beta 3 subunit): implicated, IAGP PMID:24057674
- PNOC (prepronociceptin): implicated via orthology, IEA based on Pnoc (Rno)
- IL1RN (interleukin 1 receptor antagonist): marker, IEP PMID:14634483
- NGF (nerve growth factor): marker via orthology, IEA based on Ngf (Rno) | marker, IEP PMID:16737466; IEP PMID:17434673
- CRH (corticotropin releasing hormone): implicated via orthology, IEA based on Crh (Rno)
- SLC7A11 (solute carrier family 7 member 11): marker via orthology, IEA based on Slc7a11 (Rno)
- ADCYAP1 (adenylate cyclase activating polypeptide 1): implicated, IAGP PMID:20554694
- PKNOX2 (PBX/knotted 1 homeobox 2): implicated, IAGP PMID:27151647
- OPRK1 (opioid receptor kappa 1): implicated, IAGP PMID:16924269; IAGP PMID:17622222 | marker via orthology, IEA based on Oprk1 (Rno) | marker, IEP PMID:21955155
- BDNF (brain derived neurotrophic factor): marker via orthology, IEA based on Bdnf (Rno) | implicated, IAGP PMID:19170664
- TLR4 (toll like receptor 4): marker, IEP PMID:23206318
- TBX19 (T-box transcription factor 19): implicated, IAGP PMID:18438686
- MAPT (microtubule associated protein tau): marker via orthology, IEA based on Mapt (Rno)
- FYN (FYN proto-oncogene, Src family tyrosine kinase): implicated, IAGP PMID:14675807; IAGP PMID:18849153
- GGT1 (gamma-glutamyltransferase 1): marker via orthology, IEA based on Ggt1 (Rno)
- NPY (neuropeptide Y): implicated, IAGP PMID:20554694
- NTSR1 (neurotensin receptor 1): implicated, IAGP PMID:23743782
- TAS2R16 (taste 2 receptor member 16): implicated, IAGP
- GABBR1 (gamma-aminobutyric acid type B receptor subunit 1): implicated, IAGP PMID:25191505; IAGP PMID:26727527; IAGP PMID:10412185; 1 more | implicated via orthology, IEA based on Gabbr1 (Rno)
- SLC6A1 (solute carrier family 6 member 1): implicated, IAGP PMID:26727527
- SLC6A2 (solute carrier family 6 member 2): implicated, IAGP PMID:21070505
- GEMIN4 (gem nuclear organelle associated protein 4): implicated, IAGP PMID:25495208
- NCAM1 (neural cell adhesion molecule 1): implicated, IAGP PMID:17761687
- TLR2 (toll like receptor 2): marker, IEP PMID:23206318
- CDK20 (cyclin dependent kinase 20): implicated, IAGP PMID:18438686
- MGLL (monoglyceride lipase): marker via orthology, IEA based on Mgll (Rno)
- CPE (carboxypeptidase E): implicated, IAGP PMID:20201924; IAGP PMID:27151647
- HMGB1 (high mobility group box 1): marker, IEP PMID:23206318
- AKT1 (AKT serine/threonine kinase 1): implicated via orthology, IEA based on Akt1 (Rno)
- BMAL1 (basic helix-loop-helix ARNT like 1): implicated, IAGP PMID:20554694
- CAMK4 (calcium/calmodulin dependent protein kinase IV): implicated, IAGP PMID:28734942
- NGFR (nerve growth factor receptor): marker via orthology, IEA based on Ngfr (Rno)
- AR (androgen receptor): implicated, IAGP PMID:24271034; IAGP PMID:19231085
- GRM5 (glutamate metabotropic receptor 5): implicated via orthology, IEA based on Grm5 (Rno)
- DRD1 (dopamine receptor D1): implicated via orthology, IEA based on Drd1 (Rno)
- PDYN (prodynorphin): implicated, IAGP PMID:26502829; IAGP PMID:16924269; IAGP PMID:21521424; 3 more | marker via orthology, IEA based on Pdyn (Rno) | marker, IEP PMID:21955155

Shown not to apply (9):
- DBI : not implicated, IAGP PMID:21226341
- DRD4 (dopamine receptor D4): not implicated, IAGP PMID:9342196
- HTR1B : not implicated, IAGP PMID:11827742
- HTR2A : not implicated, IAGP PMID:19328219
- OPRK1 : not implicated, IAGP PMID:24035285
- OPRM1 : not implicated, IAGP PMID:11424981; IAGP PMID:17374034; IAGP PMID:24035285; 1 more
- PDYN : not implicated, IAGP PMID:24035285
- POMC : not implicated, IAGP PMID:24035285
- TPH2 : not implicated, IAGP PMID:17251907; IAGP PMID:18405071

Disease: alcohol dependence
A substance dependence that is characterized by tolerance, withdrawal symptoms, increasing use, persistent desire to decrease consumption, time spent obtaining or recovering from alcohol caused by a physical and psychological dependence on alcohol.
Identifier: DOID:0050741
Synonyms: alcohol addiction; alcoholism
Parent terms: is a Alcohol-Related Disorders; is a substance dependence
